Organism: Homo sapiens
Source: miEAA, GO Annotations indirect mature

microRNAs (542):
hsa-miR-517c-3p, hsa-miR-455-3p, hsa-let-7f-2-3p, hsa-miR-6884-5p, hsa-miR-1226-5p, hsa-miR-30d-5p, hsa-miR-3916, hsa-miR-1322, hsa-miR-6770-5p, hsa-miR-4329, hsa-miR-1226-3p, hsa-miR-8082, hsa-miR-4296, hsa-miR-509-3-5p, hsa-miR-4663, hsa-miR-664b-3p, hsa-miR-3133, hsa-miR-6851-5p, hsa-miR-520c-3p, hsa-miR-203a-3p, hsa-miR-144-3p, hsa-miR-224-5p, hsa-miR-4424, hsa-miR-6765-3p, hsa-miR-6888-5p,
hsa-miR-4651, hsa-miR-664a-3p, hsa-miR-3150b-3p, hsa-miR-6881-3p, hsa-miR-874-5p, hsa-miR-3678-3p, hsa-miR-593-5p, hsa-miR-367-3p, hsa-miR-7-1-3p, hsa-miR-4476, hsa-miR-3926, hsa-miR-423-3p, hsa-miR-1285-3p, hsa-miR-15a-5p, hsa-miR-6766-5p, hsa-miR-525-5p, hsa-miR-2117, hsa-miR-6735-3p, hsa-miR-591, hsa-miR-5189-3p, hsa-let-7e-5p, hsa-miR-93-5p, hsa-miR-450a-5p, hsa-miR-548g-3p, hsa-miR-363-5p,
hsa-miR-6740-3p, hsa-miR-4265, hsa-miR-485-5p, hsa-miR-548aj-3p, hsa-miR-2276-3p, hsa-miR-3681-5p, hsa-miR-4659a-3p, hsa-miR-29b-3p, hsa-miR-1293, hsa-miR-570-3p, hsa-miR-3622a-3p, hsa-miR-488-3p, hsa-miR-106b-5p, hsa-miR-6758-5p, hsa-miR-520d-5p, hsa-miR-3913-5p, hsa-miR-6089, hsa-miR-6895-3p, hsa-miR-6757-5p, hsa-miR-4483, hsa-miR-6134, hsa-miR-8081, hsa-miR-216a-3p, hsa-miR-5100, hsa-miR-6513-5p,
hsa-miR-4766-5p, hsa-miR-3606-5p, hsa-miR-3668, hsa-miR-517a-3p, hsa-miR-4660, hsa-miR-888-5p, hsa-miR-548au-3p, hsa-miR-372-3p, hsa-miR-101-3p, hsa-miR-760, hsa-miR-6779-5p, hsa-miR-7159-3p, hsa-miR-3929, hsa-miR-652-3p, hsa-miR-126-5p, hsa-miR-7705, hsa-miR-7-5p, hsa-miR-6832-3p, hsa-miR-548av-3p, hsa-miR-34a-3p, hsa-miR-5010-3p, hsa-miR-937-5p, hsa-miR-5007-3p, hsa-miR-6742-3p, hsa-miR-210-3p,
hsa-miR-296-5p, hsa-miR-4486, hsa-miR-4277, hsa-miR-3658, hsa-miR-5696, hsa-miR-149-5p, hsa-miR-5692b, hsa-miR-3154, hsa-miR-5587-5p, hsa-miR-6780a-3p, hsa-miR-32-5p, hsa-miR-302e, hsa-miR-4697-3p, hsa-miR-186-5p, hsa-miR-130b-5p, hsa-let-7c-3p, hsa-miR-4728-5p, hsa-miR-2467-3p, hsa-miR-519d-3p, hsa-miR-1292-3p, hsa-miR-5094, hsa-miR-6760-3p, hsa-miR-371b-5p, hsa-miR-9-5p, hsa-miR-3646,
hsa-miR-34c-5p, hsa-miR-1224-3p, hsa-miR-376b-5p, hsa-miR-30e-3p, hsa-miR-6815-5p, hsa-miR-27b-3p, hsa-miR-25-3p, hsa-miR-887-5p, hsa-miR-548at-5p, hsa-miR-20b-5p, hsa-miR-208b-5p, hsa-miR-4778-3p, hsa-miR-3122, hsa-miR-620, hsa-miR-7160-5p, hsa-miR-605-5p, hsa-miR-8085, hsa-miR-4786-5p, hsa-miR-6809-3p, hsa-miR-6735-5p, hsa-miR-3614-5p, hsa-miR-484, hsa-miR-8087, hsa-miR-302c-5p, hsa-miR-448,
hsa-miR-496, hsa-miR-1228-5p, hsa-miR-519b-3p, hsa-miR-21-5p, hsa-miR-193b-3p, hsa-miR-4534, hsa-miR-6860, hsa-miR-181b-5p, hsa-miR-363-3p, hsa-miR-1225-3p, hsa-miR-8064, hsa-miR-595, hsa-miR-17-5p, hsa-miR-6787-3p, hsa-miR-1180-3p, hsa-miR-223-3p, hsa-miR-208a-5p, hsa-miR-374a-5p, hsa-miR-6849-5p, hsa-miR-5680, hsa-miR-4721, hsa-miR-548x-3p, hsa-miR-4649-3p, hsa-miR-5189-5p, hsa-miR-92a-3p,
hsa-miR-654-5p, hsa-miR-551b-5p, hsa-miR-4769-5p, hsa-miR-4468, hsa-miR-510-3p, hsa-miR-584-3p, hsa-miR-6893-5p, hsa-miR-26b-5p, hsa-miR-519a-3p, hsa-miR-16-1-3p, hsa-miR-6840-3p, hsa-miR-612, hsa-let-7f-1-3p, hsa-miR-6827-5p, hsa-miR-376c-5p, hsa-miR-2113, hsa-miR-3166, hsa-miR-373-5p, hsa-miR-4753-3p, hsa-miR-128-3p, hsa-miR-1185-2-3p, hsa-miR-30c-2-3p, hsa-miR-212-3p, hsa-miR-6785-5p, hsa-miR-5703,
hsa-miR-3665, hsa-miR-4760-3p, hsa-miR-6086, hsa-miR-7843-5p, hsa-miR-6780a-5p, hsa-miR-370-5p, hsa-miR-328-3p, hsa-miR-6818-3p, hsa-miR-1185-1-3p, hsa-miR-129-5p, hsa-miR-4796-3p, hsa-miR-935, hsa-miR-6748-5p, hsa-miR-5683, hsa-miR-6835-3p, hsa-miR-548c-3p, hsa-miR-1292-5p, hsa-miR-4421, hsa-miR-548o-3p, hsa-miR-494-3p, hsa-miR-3689d, hsa-miR-944, hsa-miR-449b-5p, hsa-miR-541-3p, hsa-miR-211-5p,
hsa-miR-616-3p, hsa-miR-3160-3p, hsa-miR-181c-5p, hsa-miR-526b-3p, hsa-miR-520a-3p, hsa-miR-30a-3p, hsa-miR-874-3p, hsa-miR-6849-3p, hsa-miR-4682, hsa-miR-1277-5p, hsa-miR-4328, hsa-miR-3689b-3p, hsa-miR-4784, hsa-miR-204-5p, hsa-miR-6756-5p, hsa-miR-1-3p, hsa-miR-4433a-3p, hsa-miR-6859-5p, hsa-miR-326, hsa-miR-302c-3p, hsa-miR-3662, hsa-miR-493-3p, hsa-miR-548j-3p, hsa-miR-192-5p, hsa-miR-7-2-3p,
hsa-miR-100-5p, hsa-miR-6732-3p, hsa-miR-7162-3p, hsa-miR-383-3p, hsa-miR-4779, hsa-miR-6799-5p, hsa-miR-329-5p, hsa-miR-5681a, hsa-miR-3180-5p, hsa-miR-6507-3p, hsa-miR-6769a-5p, hsa-miR-205-3p, hsa-let-7a-3p, hsa-miR-6865-5p, hsa-miR-942-3p, hsa-miR-34a-5p, hsa-miR-6721-5p, hsa-miR-5688, hsa-miR-539-5p, hsa-miR-302a-3p, hsa-miR-4314, hsa-miR-500b-3p, hsa-miR-6838-5p, hsa-miR-495-3p, hsa-miR-23b-3p,
hsa-miR-183-3p, hsa-miR-20a-5p, hsa-miR-5186, hsa-miR-4311, hsa-miR-6788-5p, hsa-miR-410-3p, hsa-miR-3942-3p, hsa-miR-548ac, hsa-miR-339-5p, hsa-miR-6750-5p, hsa-miR-1301-3p, hsa-miR-5692c, hsa-miR-15b-5p, hsa-miR-5699-3p, hsa-miR-1245b-3p, hsa-miR-4689, hsa-miR-7111-3p, hsa-miR-548ah-3p, hsa-miR-524-5p, hsa-miR-324-5p, hsa-miR-378a-5p, hsa-miR-6516-5p, hsa-miR-627-5p, hsa-miR-548am-3p, hsa-miR-1199-5p,
hsa-miR-1273h-5p, hsa-miR-6866-3p, hsa-miR-98-3p, hsa-miR-22-3p, hsa-miR-3924, hsa-miR-3182, hsa-miR-6730-5p, hsa-miR-6730-3p, hsa-miR-23a-3p, hsa-miR-661, hsa-miR-133b, hsa-miR-6745, hsa-miR-10b-5p, hsa-miR-505-5p, hsa-miR-6788-3p, hsa-miR-3202, hsa-miR-520d-3p, hsa-miR-302b-3p, hsa-miR-520e-3p, hsa-miR-6858-5p, hsa-miR-4737, hsa-miR-665, hsa-miR-548aq-3p, hsa-miR-31-3p, hsa-miR-320e,
hsa-miR-7854-3p, hsa-miR-642b-3p, hsa-miR-1233-3p, hsa-miR-324-3p, hsa-miR-548ae-3p, hsa-miR-1247-3p, hsa-miR-552-5p, hsa-miR-4496, hsa-miR-4709-5p, hsa-miR-1827, hsa-miR-10b-3p, hsa-miR-545-3p, hsa-miR-8077, hsa-miR-6808-5p, hsa-miR-6499-3p, hsa-miR-4686, hsa-miR-7515, hsa-miR-296-3p, hsa-miR-30c-1-3p, hsa-miR-361-5p, hsa-miR-125b-5p, hsa-miR-142-5p, hsa-miR-5011-5p, hsa-miR-6769b-5p, hsa-miR-6505-3p,
hsa-miR-526b-5p, hsa-miR-5582-3p, hsa-miR-877-5p, hsa-miR-6796-5p, hsa-miR-3120-3p, hsa-miR-331-3p, hsa-miR-4632-5p, hsa-miR-377-5p, hsa-miR-6878-5p, hsa-miR-378a-3p, hsa-miR-3663-3p, hsa-let-7b-5p, hsa-miR-190a-3p, hsa-miR-517b-3p, hsa-miR-18a-3p, hsa-miR-6748-3p, hsa-miR-4659b-3p, hsa-miR-92a-1-5p, hsa-miR-4722-5p, hsa-miR-4255, hsa-miR-548p, hsa-miR-124-3p, hsa-miR-369-3p, hsa-miR-3613-3p, hsa-miR-3165,
hsa-miR-449a, hsa-miR-6883-5p, hsa-miR-3125, hsa-miR-501-5p, hsa-miR-3686, hsa-miR-455-5p, hsa-miR-149-3p, hsa-miR-508-3p, hsa-miR-223-5p, hsa-miR-4648, hsa-miR-7847-3p, hsa-miR-6759-5p, hsa-miR-381-5p, hsa-miR-4536-3p, hsa-miR-218-5p, hsa-miR-4322, hsa-miR-1296-5p, hsa-miR-578, hsa-miR-3617-3p, hsa-miR-6880-5p, hsa-miR-6073, hsa-miR-5689, hsa-miR-4684-5p, hsa-miR-4791, hsa-miR-3611,
hsa-miR-1276, hsa-miR-378g, hsa-miR-6502-3p, hsa-miR-10a-5p, hsa-miR-4768-3p, hsa-miR-19a-3p, hsa-miR-548m, hsa-miR-2053, hsa-miR-7977, hsa-miR-888-3p, hsa-miR-548z, hsa-miR-3674, hsa-miR-3689c, hsa-miR-425-3p, hsa-miR-375-3p, hsa-miR-744-5p, hsa-miR-16-5p, hsa-miR-548ah-5p, hsa-miR-877-3p, hsa-miR-340-5p, hsa-miR-497-5p, hsa-miR-593-3p, hsa-miR-520a-5p, hsa-miR-1256, hsa-let-7b-3p,
hsa-miR-424-5p, hsa-miR-608, hsa-miR-335-5p, hsa-miR-26a-5p, hsa-miR-655-5p, hsa-miR-432-5p, hsa-miR-520b-3p, hsa-miR-6778-5p, hsa-miR-5692a, hsa-miR-769-5p, hsa-miR-4434, hsa-miR-30d-3p, hsa-miR-4303, hsa-miR-1233-5p, hsa-miR-5047, hsa-miR-4537, hsa-miR-3163, hsa-miR-548d-3p, hsa-miR-3681-3p, hsa-miR-30b-3p, hsa-miR-558, hsa-miR-3190-5p, hsa-miR-4802-5p, hsa-miR-3609, hsa-miR-4789-5p,
hsa-miR-6879-5p, hsa-miR-5590-3p, hsa-miR-6776-5p, hsa-miR-1270, hsa-miR-3201, hsa-miR-4729, hsa-miR-555, hsa-miR-668-3p, hsa-miR-155-5p, hsa-miR-30c-5p, hsa-miR-302d-3p, hsa-miR-500a-3p, hsa-miR-5701, hsa-miR-373-3p, hsa-miR-4516, hsa-miR-7850-5p, hsa-miR-519c-3p, hsa-miR-4436b-3p, hsa-miR-544b, hsa-miR-3689a-3p, hsa-miR-548h-3p, hsa-miR-181d-5p, hsa-miR-34b-3p, hsa-miR-141-5p, hsa-miR-7106-5p,
hsa-miR-92b-3p, hsa-miR-4478, hsa-miR-3616-3p, hsa-miR-4728-3p, hsa-miR-181a-5p, hsa-miR-7152-5p, hsa-miR-183-5p, hsa-miR-19b-3p, hsa-miR-4654, hsa-miR-4756-3p, hsa-miR-34c-3p, hsa-miR-4761-3p, hsa-miR-6782-5p, hsa-miR-4698, hsa-miR-188-5p, hsa-miR-3622b-3p, hsa-miR-195-5p, hsa-miR-3945, hsa-miR-33a-3p, hsa-miR-1323, hsa-miR-3187-5p, hsa-miR-513b-3p, hsa-miR-6876-5p, hsa-miR-4693-3p, hsa-miR-642a-3p,
hsa-miR-616-5p, hsa-miR-3065-3p, hsa-miR-4317, hsa-miR-374b-5p, hsa-miR-132-3p, hsa-miR-4795-3p, hsa-miR-198, hsa-miR-940, hsa-miR-579-3p, hsa-miR-6500-3p, hsa-miR-4307, hsa-miR-146b-5p, hsa-miR-146a-5p, hsa-miR-548s, hsa-miR-7856-5p, hsa-miR-505-3p, hsa-miR-3912-5p, hsa-miR-493-5p, hsa-miR-106a-5p, hsa-miR-615-3p, hsa-miR-6822-5p, hsa-miR-142-3p, hsa-miR-221-3p, hsa-miR-548bb-3p, hsa-miR-597-3p,
hsa-miR-330-5p, hsa-miR-215-5p, hsa-miR-4452, hsa-miR-577, hsa-miR-3158-5p, hsa-miR-197-3p, hsa-miR-6731-5p, hsa-miR-5588-3p, hsa-miR-4262, hsa-miR-4708-3p, hsa-miR-4531, hsa-miR-5586-3p, hsa-miR-133a-3p, hsa-miR-6856-5p, hsa-miR-450a-1-3p, hsa-miR-657, hsa-miR-6751-3p

microRNA set: regulation of mitotic spindle assembly (GO:1901673)
